# Mesenchymal cell, Intestine, Colorectal Cancer

Organism: Homo sapiens
Source: CellMarker 2.0
Tissue: Intestine
Condition: Colorectal Cancer

Marker genes (5):
- MMP9 (matrix metallopeptidase 9): experiment (PMID 32754230)
- N-cadherin: experiment (PMID 30742066)
- SNAI1 (snail family transcriptional repressor 1): experiment (PMID 30742066)
- TIMP2 (TIMP metallopeptidase inhibitor 2): experiment (PMID 32754230)
- vimentin: experiment (PMID 32754230)

Cell Ontology: CL:0008019
Papers: CAPS1 promotes colorectal cancer metastasis via Snail mediated epithelial mesenchymal transformation. Oncogene 2019 (PMID 30742066) | Synergistic antitumor effect of 5-fluorouracil with the novel LSD1 inhibitor ZY0511 in colorectal cancer. Therapeutic advances in medical oncology 2020 (PMID 32754230)
